Set: Leiomyomatosis familial
Species: Homo sapiens
Database: Enrichr library Rare Diseases GeneRIF ARCHS4 Predictions
Set type: genes associated with a disease
Resource: https://www.ncbi.nlm.nih.gov/gene/about-generif

Genes (200):
ADK ADRM1 AHCY AJUBA ALDOA ALG3 ANXA2 ANXA8 ANXA8L1 AP2S1 APEH ATP5F1B ATP5F1C ATP5MC1 ATP5MC2 ATP5PB AURKAIP1 BANF1 BCAP31 CALU CAV1 CCT3 CCT4 CCT5 CCT6A
CCT7 CCT8 CDC20 CDC45 CENPN CENPW CHCHD2 CHID1 CKS1B COA4 COPS6 COX8A CSNK2B CTNNA1 CTNNAL1 CYC1 DCUN1D5 DCXR DDOST DGCR6L DNPH1 DTYMK DUSP14 EBNA1BP2 EBP
ECHS1 EIF3I EIF6 ELAC2 ENO1 ESD ETFA EXT2 FASTKD4 FDPS FKBP9 FZD2 GAPDH GARS1 GGH GHITM GLI3 GLO1 GOT2 GRHPR HIBADH HSD17B10 IFRD2 IMPDH2 KDELR2
KIF2C LGALS1 LSM4 MANBAL MCM2 MCM6 MCM7 MDH2 MEA1 MFAP2 MIF MRPL12 MRPL14 MRPL17 MRPL24 MRPL28 MRPL37 MRPL51 MRPS15 MRPS16 MRPS24 MRPS34 MRTO4 MTCH2 NAA10
NAXE NDUFAB1 NDUFB9 NDUFS8 NDUFV1 NHP2 NKX2-5 NME1 NME2 NUTF2 PARK7 PDIA6 PHB1 POLD2 PPIA PPIB PPIC PRDX2 PRDX4 PRDX6 PRMT5 PSMA1 PSMA2 PSMA5 PSMA7
PSMB1 PSMB2 PSMB3 PSMB4 PSMB5 PSMB7 PSMC2 PSMC3 PSMC5 PSMD2 PSMD8 PTGFRN PUF60 PYCR1 RAB34 RAN RFXANK RHOC RNASEH2A RPL27 RPLP0 RPN2 RRM1 RUVBL2 S100A10
S100A13 S100A16 SDF2L1 SEC13 SHC1 SLC25A1 SLC25A3 SLC25A5 SLC39A1 SNRNP25 SNRPB SNRPC SNRPD2 SNRPD3 SOD1 SPR SRM STOML2 STRA13 THOC3 TIMELESS TK1 TMEM106C TMEM14C TMEM161A
TMEM9 TNFRSF12A TOMM5 TOMM6 TPBG TPI1 TRAP1 TRIP6 TUBB6 TUBG1 TUFM TYMS UAP1 UBE2L3 UBE2T UFD1 UQCRC1 UQCRFS1 UQCRH UROD VDAC1 VDAC2 XRCC6 YIF1A ZWINT
